PMC7945682 F2
Homo sapiens, Enrichr library PFOCR Pathways 2023

Study: PMC7945682
Set type: genes read from a pathway figure of a published paper
Resource: https://pfocr.wikipathways.org/

Genes (28):
AHR, ATXN7L3, B2M, BCL2, BRD9, CD47, CIITA, CTLA4, DHFR, FAS, FGL2, FOXP3, H2-T-PS, H2-T23, HDAC11, HDAC6, HDAC7, HDAC9, HIF1A, HLA-E, IFNG, IL2RA, IL2RB, LRBA, MTOR,
RUNX1, SIRT1, USP22
